Organism: Schizosaccharomyces pombe
Source: PomBase single-locus phenotype annotations

Genes whose perturbation gives this phenotype (1):
- pap1 (DNA-binding transcription factor, oxidative stress-responsive Pap1/Caf3): pap1delta (deletion, Enzyme assay data) PMID:16458193; pap1delta (deletion, Enzyme assay data) PMID:9287302; pap1+ (wild_type, Overexpression, Enzyme assay data) PMID:9287302

Phenotype: decreased glutathione-disulfide reductase activity
A molecular function phenotype in which the observed rate of glutathione-disulfide reductase activity is decreased.
Identifier: FYPO:0001107
Synonyms: decreased glutathione-disulphide reductase activity; reduced glutathione-disulfide reductase activity
Parent terms: is a decreased catalytic activity; is a abnormal glutathione-disulfide reductase activity
